Organism: Mus musculus
Source: Rat Genome Database disease ontology annotations
Evidence codes: IAGP association of genotype and phenotype; ISO sequence orthology

Genes annotated directly (19):
- Apoe (apolipoprotein E): susceptibility, ISO PMID:17706090
- Cat (catalase): severity, ISO PMID:23961996
- Chat (choline O-acetyltransferase): ISO from CTD PMID:27064256
- Col11a1 (collagen, type XI, alpha 1): ISO from CTD PMID:22922875
- Edn1 (endothelin 1): ISO PMID:21946544
- Epdr1 (ependymin related 1): ISO from CTD PMID:27064256
- Fermt2 (fermitin family member 2): ISO from CTD PMID:27064256
- Glis3 (GLIS family zinc finger 3): ISO from CTD PMID:27064256
- Gstm1 (glutathione S-transferase, mu 1): susceptibility, ISO PMID:18334963
- Hgf (hepatocyte growth factor): susceptibility, ISO PMID:23585864
- Mmp9 (matrix metallopeptidase 9): ISO PMID:17110919; ISO PMID:21655354; ISO PMID:23441116
- Mthfr (methylenetetrahydrofolate reductase): susceptibility, ISO PMID:19936026
- Muc5ac (mucin 5, subtypes A and C, tracheobronchial/gastric): ISO PMID:21139981
- Nos3 (nitric oxide synthase 3, endothelial cell): ISO PMID:20069064 | susceptibility, ISO PMID:23422825
- Plekha7 (pleckstrin homology domain containing A7): ISO from CTD PMID:22922875
- Prss56 (serine protease 56): IAGP from MouseDO; ISO from CTD PMID:21532570
- Sh3pxd2b (SH3 and PX domains 2B): ISO from CTD PMID:28719234
- Slc19a2 (solute carrier family 19 (thiamine transporter), member 2): ISO from ClinVar PMID:19643445
- Tfap2b (transcription factor AP-2 beta): IAGP from MouseDO

Shown not to apply (2):
- Loxl1 (lysyl oxidase-like 1): no association, ISO PMID:18223248
- Mmp9 : no association, ISO PMID:23441116

Further genes annotated to more specific terms (4):
- Myrf (myelin regulatory factor)
- Col18a1 (collagen, type XVIII, alpha 1)
- Acvr1 (activin A receptor, type 1)
- Anapc2 (anaphase promoting complex subunit 2)

Disease: angle-closure glaucoma
A glaucoma characterized by closure of the anterior chamber angle such that aqueous outflow is blocked and the intraocular pressure becomes inappropriately elevated leading to optic nerve damage and visual field loss. Angle-closure glaucoma has symptom progressive peripheral vision loss, decreased vision, and pain, redness, and headache in acute cases. Angle closure glaucoma can be caused by anatomically narrow angle, injury to the trabecular meshwork, and injuries to the anterior chamber, such as neovascularization and uveitis.
Identifier: DOID:13550
Synonyms: ACG - angle-closure glaucoma; angle closure glaucomas; closed-angle glaucoma; Narrow-Angle Glaucoma; Narrow-Angle Glaucomas; narrow cleft glaucoma
Parent terms: is a glaucoma
Child terms with annotated genes: primary angle-closure glaucoma (4); Nanophthalmos 1 (1)
